Organism: Homo sapiens
Source: ChEA3 tissue library, all tissues
Content: genes co-expressed with the factor in samples of this tissue

Co-expressed genes (300):
FABP1, NR1I2, SEMA4G, VIL1, A1CF, SLC39A5, NR1H4, SERPINF2, C2, F2, SERPINA1, EPS8L3, CES2, APOH, CYP4F12, SELENOP, ASGR2, SLC5A9, SERPIND1, AMBP, MTTP, TF, CDH17, ITIH3, MOGAT2,
ITIH2, PROC, ALB, ENTPD5, MLXIPL, GJB1, LGALS4, AGT, TRIM15, PAH, ASGR1, PTPRH, CDX2, G6PC1, UGT2A3, CLRN3, CREB3L3, AHSG, PCK2, FGFR4, ADH6, C4A, GPA33, APOB, SEC16B,
CDHR5, KHK, FMO5, SLC38A3, ISX, ABCC6, USH1C, CDHR2, MISP, C2orf72, MST1, GUCY2C, F7, PRAP1, HGD, C5, EPCAM, GLYCTK, F11, PRODH2, SMLR1, FGL1, KRT20, APOC3, MST1P2,
CYP4F2, C1orf115, ABCG8, CDX1, SLC39A14, MUC13, APOC4-APOC2, ERBB3, PHGR1, SLC2A2, CYP2C18, PLS1, CFI, HPN, MAT1A, SLC17A4, VTN, FGB, TSPAN8, FTCD, MYO1A, ALDOB, APOM, FGA, GBA3,
F5, CPB2, CFB, SERPINA5, TMEM45B, CLCA1, AMN, UGT2B10, OTC, AOC1, DUSP9, NHERF4, ABCC2, RP11-407N17.3, PRR15L, ENTPD8, RAB17, CEACAM1, MEP1A, ACSL5, AGFG2, HSD11B2, PCK1, PLA2G12B, C3,
FGG, ORM2, ADH1C, SLC28A1, ZG16, RNF128, TM4SF5, CCL15-CCL14, ANG, HKDC1, APOA2, RNF43, SERPINA7, ORM1, ABCG5, HNF1A, AKR7A3, SERPINA4, DPEP1, SLC13A5, PBLD, SLC51B, ITIH1, IL22RA1, DQX1,
ARSL, SLC23A1, CHP2, UGT2B7, HYAL1, TMEM82, MYH14, EPS8L2, GUCA2A, SLC22A7, BTNL3, EHHADH, PLG, MUC3A, RP11-903H12.5, NAT2, FUT3, TMEM37, NR0B2, GMDS, AGXT, ASL, PIGZ, CIDEB, RRBP1,
CEACAM5, GPC3, TMIGD1, BAIAP2L2, F10, IGFBP1, CGN, SLC5A1, SERPINA11, XPNPEP2, SLC26A3, SDCBP2, APOA5, SLC13A2, APOC2, GPX2, ANPEP, CAPN5, HGFAC, HPD, SI, C4B_2, HPR, B3GNT3, PLEKHG6,
FCGBP, PCSK6, MYO1D, CYP2C9, AGMAT, ANGPTL3, SLC6A19, POR, COL27A1, RBP4, SAA4, BPIFB2, A2M, ACE2, KNG1, CHDH, HAO1, PIPOX, APOC1, SLC7A9, BTNL8, MAOA, SEPHS2, FAM3D, SOAT2,
TMPRSS6, TMEM176A, ACY1, ITIH4, ACSM2B, DGAT1, ACOX2, INHBC, ARHGEF16, ENPEP, BAAT, EPHX2, HPX, GUCA2B, SLC15A1, HMGCS2, PPP1R14D, DHRS11, HHLA2, ANKS4B, SLC9A3, C8A, ACSM2A, UNC5CL, FAM3B,
GLTPD2, MUC17, MTMR11, ACOX1, BHMT2, TKFC, OLFM4, EPB41L4B, ALDH4A1, MAN1A1, CP, HNF4G, C8B, SULT1A2, DPP4, FABP2, LRP5, SERPINC1, OAF, UGT2B4, AADAC, RBP2, CES3, SERPINA3, TRIM31,
HP, HRG, MYO5B, CYP2W1, CYP2J2, GCKR, TST, FOXA3, ANO9, GPT, CLDN7, HABP2, GNA11, MST1L, NEU4, APOBEC1, HLF, TMEM54, UGT1A4, SLC22A1, PCYT2, APOA4, RBP5, DEFA6, SLC67A1

Transcription factor: HNF4A (hepatocyte nuclear factor 4 alpha)
